acetylation-dependent protein binding
Mus musculus, Gene Ontology annotations

Binding to a protein upon acetylation of the target protein.

Identifier: GO:0140033
Parent terms: is a modification-dependent protein binding
Aspect: molecular function
Evidence codes: IDA direct assay; IEA electronic annotation; ISO sequence orthology; ISS sequence or structural similarity

Genes annotated directly (3):
- Brd2 (bromodomain containing 2): enables, IDA (has input Stat3) PMID:28262505; ISO
- Stat3 (signal transducer and activator of transcription 3): enables, ISS
- Ep300 (E1A binding protein p300): enables, IEA; ISO
